Disease: lipomatosis
Species: Rattus norvegicus
Database: Rat Genome Database disease ontology annotations
Description: A disorder characterized by the accumulation of encapsulated or unencapsulated tumor-like fatty tissue resembling LIPOMA.
Identifier: DOID:3153
Synonyms: lipomatoses
Parent terms: is a lipid metabolism disorder; is a skin disease
Child terms with annotated genes: Shwachman-Diamond syndrome (7); Pierpont syndrome (1); multiple symmetric lipomatosis (1); Encephalocraniocutaneous Lipomatosis (1)
Evidence codes: ISO sequence orthology

Genes annotated directly (2):
- Cel (carboxyl ester lipase): ISO PMID:17259390
- Pten (phosphatase and tensin homolog): ISO from CTD PMID:11748304

Further genes annotated to more specific terms (10):
- Srp54a (signal recognition particle 54A)
- Efl1 (elongation factor like GTPase 1)
- Mfn2 (mitofusin 2)
- Fgfr1 (Fibroblast growth factor receptor 1)
- Tbl1xr1 (TBL1X/Y related 1)
- Srp19 (signal recognition particle 19)
- Wac (WW domain containing adaptor with coiled-coil)
- Dnajc21 (DnaJ heat shock protein family (Hsp40) member C21)
- Sbds (Sbds, ribosome maturation factor)
- Serpini2 (serpin family I member 2)
